Organism: Homo sapiens
Source: Alliance of Genome Resources disease annotations
Evidence codes: IAGP association of genotype and phenotype; IEA electronic annotation

Associated genes (2):
- COPA (coat protein complex I subunit alpha): implicated, IAGP | implicated via orthology, IEA based on Copa (Mmu)
- OAS2 (2'-5'-oligoadenylate synthetase 2): implicated, IAGP

Disease: autoimmune interstitial lung, joint, and kidney disease
An autoimmune disease that is characterized by interstitial lung disease, inflammatory arthritis, and immune complex-mediated renal disease and that has material basis in heterozygous mutation in the COPA gene on chromosome 1q23.
Identifier: DOID:0081242
Synonyms: AILJK; autoimmune interstitial lung disease-arthritis syndrome; autoinflammation and autoimmunity, systemic with immune dysregulation; COPA-RELATED CONDITION; COPA syndrome
Parent terms: is a autosomal dominant disease; is a interstitial lung disease; is a autoimmune disease; is a kidney disease; is a primary immunodeficiency disease; is a arthritis
